decreased protein localization to cell surface, protein mislocalized to endoplasmic reticulum
Schizosaccharomyces pombe, PomBase single-locus phenotype annotations

A cell phenotype observed in the vegetative growth phase of the life cycle in which the localization of a protein to the cell surface is decreased, and the localizatiion to the endoplasmic reticulum is increased. The cell surface refers to the external part of the cell wall and/or plasma membrane.

Identifier: FYPO:0008260
Parent terms: is a decreased protein localization to cell surface

Genes whose perturbation gives this phenotype (1):
- its8 (pig-N family GPI synthesis protein): its8-1 (amino_acid_mutation, Not assayed or wild type, microscopy) PMID:22848669
